Breast_Lee06_71genes_up_VitD3
Homo sapiens, GeneSigDB

Table 1.Up-regulated gene expression by Vitamin D3 analog  Ro3582  in MCF10 breast epithelial cells

Tissue: Breast
Study organism: Human
Platform: affy_U133A_2
Source paper: PMID 16737686, Table11

Genes (67):
ACSL4 ADAM12 ADGRE5 ATP8A1 BMP2 BMP6 CA9 CALB2 CAMK2G CAMP CD14 CLMN COL16A1 CPE CYP24A1 CYP26B1 CYP4F2 DUSP10 FADS1 FOS GABRP GADD45A GEM GRK5 HAUS7
HBEGF HOMER3 ID1 ID3 IGFBP3 IL12A INHBA IRS1 ITPR1 JUNB KLF4 KLK6 KRT16 LAMB3 MED24 MTSS1 NDRG1 NFKBIA NRG2 NRIP1 P2RY2 PADI3 PDCD4 PLAT PLLP
PTGES S100A7 SERPINB1 SHB SLC27A2 SLC4A7 SLCO4A1 SMURF1 TCEA2 TIAM1 TNNI2 TPST1 TREM1 TXNRD1 ZFP36 ZNF165 ZYX
